Organism: Arabidopsis thaliana
Source: Plant Cistrome DAP-seq (O'Malley et al. 2016)
Assay: DAP-seq on native, methylated leaf genomic DNA
Peaks: 1482
Target rule: peak summit from 1,000 bp upstream to 200 bp downstream of the gene start

Genes with a peak near their start (962):
AT5G59790, AT3G48410, AT3G01175, AT3G09100, TPR1, AT4G03100, STP14, FLN2, AT5G18920, PRA1.A2, ARF10, AT5G47540, FLA16, AT5G13520, AT1G32190, HMGB5, AT3G60200, SUVH3, MIR164b, AT3G02750, AT5G44575, SWEET17, BRC1, AT5G15780, AT4G17720,
AT2G32560, ARFA1D, SPI, AT5G40250, MUR4, LCR, AT5G45475, AT1G11990, AT2G45530, AT1G19490, BEL1, TRM15, SUVH5, AT1G12120, E13L3, ARF4, AT4G35837, AT4G37250, ZFP8, AT2G34360, FAD3, AT1G34320, CHR4, AT1G01730, AIL5,
AT3G01300, MPK20, WSIP2, SRF8, AN3, DWF1, YAB2, AT5G61140, AT3G14100, AT2G19280, AT5G20840, AT1G32700, AT5G14390, IDD11, MIR166b, AT2G17300, AT4G34320, CYP705A3, HB24, AT4G02540, PIF7, EMB3135, CNGC14, AT1G19330, AT3G12955,
RLP51, AGL8, PLL5, AT1G11900, AT1G11145, AIL6, DPA4, AT5G55600, GBF2, AT4G23860, PAP15, AT5G48412, AGL17, AT4G39986, NUB, MIR165b, AT5G18910, VLN3, AT1G63100, NRT1.1, PDCB1, AT2G12646, AT3G30300, PAO2, TRM8,
AT1G06700, AT3G41762, AT5G53730, AT4G40050, AT2G43945, CYCD2;1, LACS4, ABCG32, AT4G38340, AT1G50620, AT5G04860, EMB3114, AFB2, AT3G01860, COBL6, AT5G14495, CSLC5, SEP2, AT5G17700, AT1G01490, VAMP711, AT3G03550, CESA5, TCX2, AT1G30475,
AT3G12760, AT2G23950, UMAMIT19, TUB7, PTB3, PMSR4, AT2G16250, ALY2, AT3G11280, NDL1, AT1G74870, RPK2, PP2C52, KCR1, SPL2, AT5G18800, AT5G56350, NGA2, AT1G09910, AT3G45851, AT3G05160, AT5G56460, AT1G78880, AT2G19270, AT1G01725,
AT1G27880, FAD2, QWRF8, AT1G55760, AT3G06280, CYP707A3, AT4G33160, AT3G28040, ILL6, AT1G52130, AT5G12400, AT5G42146, AT5G52990, HB31, GATA27, GRF6, MYB59, NPH3, AT5G55860, MKK6, UBP17, AT2G25890, SMZ, BBX31, AT1G78890,
AT5G62130, AT4G34400, G6PD3, AT5G01890, NAC085, AT2G18180, ALY1, AAPT2, AT4G24060, PNG1, PSRP4, AT3G30580, RING1B, PEX4, AT3G42060, AT3G15470, HAM1, CNGC19, HCF136, PHOT2, POLH, HB21, GSO1, AT4G20460, PHV,
AT2G18750, AT3G61827, AT4G39110, AT3G03790, BEN1, YAB3, AT2G45520, IQD14, AT1G05370, AT5G47460, RCAR3, GATA3, AT3G06270, AT5G06610, CHL, AT1G77620, MRLK, LSH1, AT5G40800, Cand1, AT5G42960, AT4G14360, MIR171a, AT4G39270, AT-HSFB2B,
UNE7, AT2G28590, AT1G18660, HTH, KNU, AT5G46190, AT2G45161, ATB BETA, ckl12, AT5G53140, AT3G09032, AT5G05100, BPC1, ZFN1, KAN2, BRI1, ERF3, AT5G16590, RTFL3, AT3G12020, JAC1, ZPR4, AT5G27730, SYP23, AT3G61826,
AT3G53310, SCL14, FEI1, AT3G02060, AT5G59945, AT1G77170, SPL15, GPAT6, POR C, AT5G23430, AT4G31570, ATSIK, AT4G21192, GLR5, GATA1, AT2G31580, ABI2, ZFP4, ETT, ATMAK3, AT3G54790, REV1, SGR5, AT2G41820, AT1G55840,
ERL2, SAB, ACO2, AT3G60650, AT4G17950, TTA1, VPS46.1, AT4G20320, BB, AT1G26100, AT2G14115, ATCSLA09, GATA13, AL4, AT4G22290, AT5G43560, RPL, AT2G32710, AT3G19540, AT2G05790, LCL1, AT2G01010, AT1G05520, AT3G25130, AT3G56470,
MAG1, AT4G02480, AT1G68670, AT5G55610, CTR1, GA1, AT4G14990, LUG, HB-7, RABA4B, AT5G25757, AT5G60630, AT2G28315, AT3G52070, AT2G46300, AT4G38940, AT5G16720, FHY1, AT2G26340, KEA4, MYB96, FRA1, COR27, AT3G45850, AT1G12390,
AT3G11830, AT5G62620, AT5G24610, AT1G53380, LOG7, DFB, ARF18, AT3G09980, SPH1, RABA5E, AT1G72410, AT2G43370, AT2G38070, HEN2, DIT2.1, HDG12, AT5G45470, HAB1, AT2G15960, LYM3, DHS1, ZPR1, AT2G11620, AT3G24670, AT5G20500,
AT5G11460, LHT1, AT4G39050, AT4G31280, JAG, GCN2, DWF4, BRM, GAPC1, AT2G27090, D6PK, AGO7, AT1G28280, AREB3, AT4G17900, AT1G51745, PSAT1, AT2G43018, RIC1, EIF4A-III, BIN2, AT4G14740, AT5G57480, RBP47B, FUG1,
MIR167b, AT5G53480, FTSH11, AT5G05985, AT5G10890, AT5G01075, ERS2, DEAR2, AT4G31290, SRS7, TTL1, CYCD3;1, EXPA6, LOX5, AT5G39080, STY1, GATA11, AT1G27850, FRS4, AT1G75060, AT4G24790, VPS60.2, GL2, AT3G56460, AT3G55780,
APL, RPN1A, AT3G13277, AT3G10470, NAC007, G3Pp4, AT1G27870, AT1G04300, AUR2, AGL67, AT5G13590, AT5G63270, AT1G55680, AT3G02510, AT5G45428, AT1G16858, AT1G69360, AT3G48275, PIL6, AT2G35155, FER, AT5G45510, RIN4, GLT1, AT3G55390,
MYB19, ABCG14, AT1G26920, PPX2, ARF8, AT5G10310, AT1G14710, JAR1, AT1G54280, SEU, MYB110, RLP31, AT1G04770, COL4, AT3G19740, PDCB3, AT3G59910, REV, AT1G08270, AT1G31040, AT2G44500, TCP15, OST1, AT2G45850, AT1G64190,
AT1G78260, AT5G18790, AT5G48610, BME3, AT5G49110, ALDH11A3, SSP4, EIN2, AT1G72180, AT3G23160, AT1G09600, SCL33, MAP70-5, AT1G53190, AT3G04480, AT5G04550, AL2, TPL, AT1G20640, UMAMIT7, SDG2, AT4G31350, AT4G12050, AT1G56090, ZFN3,
AT3G05220, DAR3, AT1G69760, AT5G57130, AT2G45340, AT5G13100, CID11, UNE6, AT5G21020, AT1G65090, IDD4, AT3G60670, APT5, PSS1, KCS20, AT2G33170, OLEO1, AT3G02880, CYCD6;1, AT3G06868, AT1G55265, AT2G08986, SPPL4, AT1G79030, AT5G57391,
CPK7, AT2G42510, MIR156c, AT3G51390, SK32, AT1G53970, AT5G02550, VEL1, AT2G33410, KAN, DOF2, AT1G63480, PC-MYB1, UMAMIT23, BG_PPAP, AT5G62240, AT3G59680, HB6, AT2G01023, UCP5, AT1G16260, AT2G07180, emb1417, AT3G03680, AT4G31980,
AT4G17070, TOC64-V, AT3G55960, AT5G17600, AGL19, BIK1, AT3G13900, nPAP, EML2, CRF6, KLCR3, AT3G42130, AT5G15080, CLE10, AT1G77580, AT1G33360, ZFP2, PKp3, AT3G48980, AT1G53250, AT3G19100, AT2G46000, TIM23-2, AT1G54740, AT5G28410,
AT1G49580, AT2G40640, EOL2, AT3G54910, TOC132, PS1, ALA1, AT1G24270, AT3G61678, LBD25, AT1G33350, AT2G13430, PLT1, TCP10, AT5G28491, AT5G08560, AGG3, AT1G76520, AT1G68360, DOF4.7, AT3G08600, AT2G37035, AT2G24960, ARR15, CHX14,
AT4G32030, GDPD2, NLP1, AT5G16520, AT1G59740, DEK1, AT1G47380, AT3G15480, AT3G06070, AT4G14720, UPL2, IAA20, MIR156f, AT3G12950, GH9B8, PGI1, AT1G08280, AT1G29160, AT3G61898, HDG11, CRN, AT4G32290, SAP5, AT1G24267, AT3G55020,
AT5G55040, AT3G08030, AT1G47740, ATB' DELTA, MYB88, KNAT1, AT5G64690, AT1G16860, RABA5d, AT3G48185, AT5G65445, QKY, ACC1, STY2, ABCB19, AT5G60980, AT1G79910, AT3G62220, CLE26, AT5G23100, EEL, FUS3, AT4G37810, MOD1, AT4G18500,
AAP1, RAD23D, AT1G26558, MMZ1, PAP1, CMPG2, CESA6, AT1G55360, ROPGEF1, bZIP52, AT3G50780, AT5G02460, AT5G43180, TAS3, AT3G41979, MYB3R-3, AT3G56880, AGL31, FLA8, AT1G77220, MYB63, IAA13, AT5G24130, AT1G49032, AT5G12900,
AT3G63240, AT4G05523, ZPR3, GRF5, YDA, HMG, GATA26, AT5G26731, PRT1, AT5G12240, AT5G53880, UMAMIT40, AT5G18840, LAX2, AtMYB103, CYCD5;1, PMR6, BLH4, SK 11, SDG16, AT5G37540, SHN2, AT4G39900, PGLP2, AT1G65280,
AT3G07570, AT1G76880, AT3G60647, MIR319a, AT2G45434, AT1G78882, NDL2, AT3G61680, AT1G44760, DAF1, MIR168b, GATA2, ENOC, TT16, TOC1, LBD5, AT4G28100, CPK13, AT1G05950, AXL, AT3G10200, AT3G43291, ARF6, AT2G21120, NAC075,
CYP94C1, AT5G41400, AT3G48120, AT3G10195, MEKK1, AT1G21920, AT3G13510, SPL1, NHX1, MYB24, AT3G10040, MYB94, SKS6, XPO1A, AT4G32530, ZFP7, HMG1, AT1G27660, RR12, AT4G35840, AT1G10890, AT4G32295, AT5G48500, mMDH1, AT3G58050,
AT3G61829, AT5G26960, MURE, AT1G48960, BBX21, XIK, AT5G47800, AT4G32510, AT5G10340, AT4G22350, AT3G47680, AT3G05320, SDG29, AT5G15022, AT1G68200, BAK1, AT1G35830, OBP3, AT3G07760, DAG1, WRKY57, AT2G03350, AT3G11285, AT4G27875, SE,
MOR1, MYB23, 5PTase12, HDG2, AT3G41761, AT2G19090, AT3G55420, AT5G54200, SSP5, SK21, AT1G08760, AT4G17560, CSLA02, KDR, AT3G13275, THE1, SNL2, NAC067, SMB, CVL1, AT1G78420, AT5G11700, BAC2, AT2G28690, AT5G47180,
EHD2, AT5G46873, MIR172d, AT2G30740, MIR394b, AT3G20270, WNK1, SKOR, RKP, SERK2, EMF1, AT5G59050, AT1G26470, AT2G31585, AT3G46770, AT1G72740, AT5G59950, LYM1, AT5G08520, GH9C2, AT1G20670, AT5G65590, LRR XI-23, GBF3, AT3G03330,
BARD1, AT4G38900, AT3G52240, SMP1, AT3G10320, D6PKL1, OBP1, CVP2, AT5G57910, PBL1, AT5G66052, AT4G18820, XBAT33, AT1G76810, IDD7, HK5, RALFL34, AT2G15950, AT5G05965, AT5G56530, AT2G47440, AT5G45840, PIMT1, AT3G25120, AT3G09035,
AT3G22810, AT2G20270, ILP1, FAB1, AT3G06778, AT3G50682, AT4G18501, GID1B, AT5G45430, AT3G62570, AT1G10780, CLASP, YUC4, HB16, GlcNAc1pUT1, CYCB2;4, BR6OX2, HSL1, AT2G12400, PP2A-3, ACA11, AT3G50685, AT1G76380, AT5G58880, AT4G34220,
UBP15, AT4G38932, AT5G02830, SFH3, AT4G13540, AT5G45720, AT3G04485, AT4G29240, AT3G29180, DCP5, AT5G18310, AT2G28150, maMYB, AT3G50800, ABS2, SWEET10, GPDHp, AT3G11600, AT3G52250, ATCHX13, AT4G22360, SCL8, AT4G33080, AT1G34440, RKL1,
SK3, AT5G56590, AT2G01021, AT3G54800, PFA-DSP5, GDPD4, TPPB, AT2G43800, AT2G20380, CDPK9, AT1G48090, MAP65-9, AT1G72880, AT3G11580, AT1G31410, UGT76E2, EMB2656, AT1G16670, EIL1, AT5G16230, AT2G40990, SCE1, NTT, AT1G53950, RLP29,
GUN4, emb2746, AT2G46290, SYP112, ANL2, AT5G52980, 5PTASE13, ERL1, AT1G28281, AT4G21500, TBL13, AT4G39140, FAB1C, AT5G27860, AT2G15440, EMB2794, AT5G56240, AT3G27250, AT2G21380, MRH1, VDD, AT3G44050, AT3G56480, SPP1, IAA12,
AT1G04210, MEE47, AT5G38010, AT1G33420, AT3G01850, BPC2, AT2G40820, PUM9, AT3G06760, MEE62, GAD, TAF7, TIC, AIRP2, CSLA07, AT4G27880, AT4G02100, AT1G35516, PUB43, AT4G38760, POLA3, KT1, ER, AT3G23690, AT3G60850,
AT5G56960, EMB1241, AT3G20200, AT3G52800, SQN, PUM12, AT2G40802, AT5G41870, SMO2-1, AT2G01020, AT4G30400, AT2G28625

Regulon: BPC1 binding targets
Family: BBRBPC
Product: basic pentacysteine1
GEO sample: GSM1925147
